GGTLC2 (Homo sapiens): relations recorded in curated interaction databases

GGTLC2 interacts with TLX3 (IntAct/BioGRID) [PMID 32296183].